Microcephaly with Spastic Quadriplegia
Rattus norvegicus, Rat Genome Database disease ontology annotations

Identifier: DOID:9006012
Synonyms: Recessive microcephaly with spastic quadriplegia
Parent terms: is a microcephaly; is a quadriplegia
Evidence codes: ISO sequence orthology

Genes annotated directly (1):
- Pcdh12 (protocadherin 12): ISO from ClinVar PMID:25741868
